Organism: Homo sapiens
Source: MSigDB 2026.2.Hs, Human Phenotype Ontology

Members (8):
LPIN1 COQ2 MT-CO1 APTX OBSCN MT-CO3 PYGM HADHB

Gene set: HP_RECURRENT_MYOGLOBINURIA
Recurrent myoglobinuria. Recurring episodes of myoglobinuria, i.e., of the presence of myoglobin in the urine. This is usually a consequence of rhabdomyolysis, i.e., of the destruction of muscle tissue. [https://orcid.org/0000-0002-0736-9199]
Exact source: HP:0003652
